GO term: membrane depolarization during bundle of His cell action potential
Species: Bos taurus
Database: Gene Ontology annotations
Description: The process in which bundle of His cardiac muscle cell membrane potential changes in the depolarizing direction from the negative resting potential towards the positive membrane potential that will be the peak of the action potential.
Identifier: GO:0086048
Synonyms: membrane depolarization during bundle of His cardiac muscle cell action potential
Parent terms: is a membrane depolarization during cardiac muscle cell action potential; part of bundle of His cell action potential
Aspect: biological process
Evidence codes: IEA electronic annotation

Genes annotated directly (3):
- CACNA2D1 (calcium voltage-gated channel auxiliary subunit alpha2delta 1): involved in, IEA
- TRPM4 (transient receptor potential cation channel subfamily M member 4): involved in, IEA
- SCN5A (sodium voltage-gated channel alpha subunit 5): involved in, IEA
